Transcription factor: ZNF841 (zinc finger protein 841)
Species: Homo sapiens
Database: ChEA3 tissue library, muscle
Content: genes co-expressed with the factor in samples of this tissue

Co-expressed genes (300):
ATM, TCP11L1, FNDC3B, ZNF616, ATR, DNAJB14, ZNF432, ACAP2, RLIM, SPICE1, AHI1, ZNF354C, TMOD3, IQGAP1, EVI5, RAB22A, NBPF19, SLC30A7, GCC2, SLC33A1, GDAP2, ARID4B, PFN1P2, TRPM7, DNAJC3,
PIK3C2A, GOLGB1, NOTCH2NLA, CDC42BPA, NBPF10, ZNF451, STAM2, TUT7, ASCC3, AKAP10, WASHC4, DOCK5, HERC4, OTULIN, MYO1E, NPHP3, FER, SOCS4, FNDC3A, UBA6, FBXL2, CBLB, NUFIP2, WRN, GFPT1,
RPGRIP1L, AQR, ITPR2, DOCK7, NBPF20, DYNC2H1, ZNF845, ZNF81, TRNT1, TNPO1, POLK, TRPS1, STK4, CEP57L1, MINDY2, SRPK2, BEST1, ATP11B, NBEAL1, GNAI3, ANKIB1, ATL3, MON2, RASA2, TTC14,
COG3, ARFGEF1, MAGI3, SETX, SECISBP2L, SAR1A, SNTB2, ZNF329, PRICKLE2, PTEN, EDEM3, PTAR1, MAN1A2, PDZD8, SLC30A4, LIN7C, CDK17, ZNF221, ZNF624, TRIM38, MAML2, CSNK1G3, RAB2B, ZNF141, AHR,
MYO5A, FAM111A, ZNF880, ZNF836, MDM2, GGCX, SMC5, RAB3GAP2, ATP7A, RELCH, NBPF14, ZNF484, ZNF528, CFAP97, IRAK4, GNB4, HSPD1P11, SRBD1, RP11-632K20.7, ROCK1, DSE, SENP5, INTS6, ITPRIPL2, TLR6,
ZNF699, RUFY3, NPAT, RBM39, SLC39A9, TMF1, TASOR2, UGGT1, AKAP11, WDR36, LYST, LRRC58, SLC4A7, CPLANE1, ZNF117, VPS4B, DMXL2, ENTPD7, PRKAA1, SLFN5, PLA2R1, KDM5A, TASOR, PHLPP2, CEP295,
PDE8A, ADAM10, CC2D2A, ANKRD42, SYTL4, PDS5A, USP34, GNE, FAS, LMAN1, TTC3, SLC41A2, THADA, VIRMA, DENND4C, CHD1, PCNX4, WDFY1, UHRF2, BOD1L1, PTPN2, CEP162, TNIP3, EIF2AK2, TRIP11,
ZNF28, TTC5, ANKRD36C, RUFY2, DPYSL2, PHACTR2, ATF6, KIF3A, FKTN, SCLT1, CEP120, PIKFYVE, ZNF260, CHD9, ANKRD36, DMTF1, PAFAH1B2, AP3B1, CASP4, SGTB, WDR11, DST, AKT3, SPTLC2, ZNF708,
HFE, TBL1XR1, SEC31A, ZKSCAN1, CCDC186, SLC2A13, PTBP3, UGGT2, AL109923.1, ZNF737, BACH1, DNAJC13, GNAQ, TOR1AIP2, LCA5, SLFN12, SMC6, DRC9, ZNF486, TMEM260, RBMS3, BDP1, ERCC6L2, ZNF234, CLTC,
ESYT2, NBPF25P, NOTCH2, NFAT5, CNTLN, ZBED6, CREB1, RAP1B, KATNBL1, SNX14, RP11-488L18.4, NBN, ZBTB41, PSEN1, ZNF800, STX6, CENPC, AFF4, INVS, JAK1, SKIC3, GTF2H1, TRIO, MED23, CDK13,
RP11-737O24.3, ZNF559-ZNF177, UBXN7, APBB2, PGM3, THOC2, SSR1, ZNF621, DMXL1, VPS13B, SPART, NIN, INSYN2A, TMEM67, ATP10D, MAP3K2, ODR4, SREK1, TMEM181, SPRED1, WDFY3, SP140L, STXBP5, YES1, SLC24A1,
SMIM18, PARP8, ZNF559, ZFC3H1, SMAD5, TMTC3, MOB1A, SKIL, BIRC6, GOLM2, SEL1L, ARSK, RO60, PTPRG, PUM3, TEX10, MKLN1, TAF1B, RANBP2, ACER3, RP11-474D14.2, ARMC9, SNX30, POLH, CRLF3
